Gene set: PMC7988095 F1
Species: Homo sapiens
Database: Enrichr library PFOCR Pathways 2023
Study: PMC7988095
Set type: genes read from a pathway figure of a published paper
Resource: https://pfocr.wikipathways.org/

Genes (9):
APC, CAT, EGF, EGFR, GRB2, HES1, LGR4, LGR5, MTOR
